ruffle
Xenopus tropicalis, Gene Ontology annotations

Projection at the leading edge of a crawling cell; the protrusions are supported by a microfilament meshwork.

Identifier: GO:0001726
Parent terms: is a plasma membrane bounded cell projection; part of cell leading edge
Child terms with annotated genes: ruffle membrane (28)
Aspect: cellular component
Evidence codes: IBA biological aspect of ancestor; IEA electronic annotation; ISS sequence or structural similarity

Genes annotated directly (4):
- arf6.2 (ADP-ribosylation factor 6): located in, IEA | is active in, IBA
- tesc (tescalcin): located in, ISS
- itgb1bp1 (integrin subunit beta 1 binding protein 1): located in, IEA | is active in, IBA
- arf6 (ADP-ribosylation factor 6): located in, IEA | is active in, IBA

Genes annotated directly: located in, IEA (19):
mtmr2 podxl cttn c2cd5 mtm1 mtmr1 palld rock1 plcg1 dbnl gsn LOC100496658 baiap2 nherf1 appl1 tln1 tln2 LOC100485322 vil1

Genes annotated directly: is active in, IBA (7):
- myo6 (myosin VI)
- inpp5j (inositol polyphosphate-5-phosphatase J)
- asap3 (ArfGAP with SH3 domain, ankyrin repeat and PH domain 3)
- myo9b (myosin IXB)
- cobl (cordon-bleu WH2 repeat protein)
- inpp5k (inositol polyphosphate-5-phosphatase K)
- fscn1 (fascin actin-bundling protein 1)

Further genes annotated to more specific terms (23):
- eps8l3 (EPS8-like 3)
- pacsin1 (protein kinase C and casein kinase substrate in neurons 1)
- jcad (junctional cadherin 5 associated)
- myo1c (myosin IC)
- plekho1 (pleckstrin homology domain containing O1)
- sh3bgrl3 (SH3 domain binding glutamate-rich protein like 3)
- sh3yl1 (SH3 and SYLF domain containing 1)
- psd (pleckstrin and Sec7 domain containing)
- appl2 (adaptor protein, phosphotyrosine interacting with PH domain and leucine zipper 2)
- psd4 (pleckstrin and Sec7 domain containing 4)
- LOC101735170 (acyl-coenzyme A thioesterase THEM4)
- arhgef2 (Rho/Rac guanine nucleotide exchange factor 2)
- plcg2 (phospholipase C gamma 2)
- aif1l (allograft inflammatory factor 1-like)
- mtmr9 (myotubularin related protein 9)
- eps8l1 (EPS8 like 1)
- pacsin2 (protein kinase C and casein kinase substrate in neurons 2)
- psd3 (pleckstrin and Sec7 domain containing 3)
- eps8l2 (EPS8-like 2)
- pla2g4f (phospholipase A2 group IVF)
- eps8 (epidermal growth factor receptor pathway substrate 8)
- itgb1 (integrin subunit beta 1)
- erbb2 (erb-b2 receptor tyrosine kinase 2)
